Organism: Danio rerio
Source: Alliance of Genome Resources disease annotations
Evidence codes: IEA electronic annotation; TAS traceable author statement

Associated genes (16):
- abcc6a (ATP binding cassette subfamily C member 6a): implicated, TAS (hu4958) PMID:25758222; TAS (cmg52) PMID:35317004; TAS (cmg52) PMID:40284002; 1 more | implicated via orthology, IEA based on ABCC6 (Hsa), Abcc6 (Mmu); IEA based on ABCC6 (Hsa)
- abcc6b.1 (ATP binding cassette subfamily C member 6b, tandem duplicate 1): implicated via orthology, IEA based on ABCC6 (Hsa); IEA based on ABCC6 (Hsa), Abcc6 (Mmu)
- abcc6b.2 (ATP binding cassette subfamily C member 6b, tandem duplicate 2): implicated via orthology, IEA based on ABCC6 (Hsa); IEA based on ABCC6 (Hsa), Abcc6 (Mmu)
- cat (catalase): implicated via orthology, IEA based on CAT (Hsa)
- elna (elastin a): marker via orthology, IEA based on ELN (Hsa)
- elnb (elastin b): marker via orthology, IEA based on ELN (Hsa)
- enpp1 (ectonucleotide pyrophosphatase/phosphodiesterase 1): implicated, TAS (hu4581) PMID:24906371
- ggcx (gamma-glutamyl carboxylase): implicated via orthology, IEA based on GGCX (Hsa)
- gpx1a (glutathione peroxidase 1a): implicated via orthology, IEA based on GPX1 (Hsa)
- gpx1b (glutathione peroxidase 1b): implicated via orthology, IEA based on GPX1 (Hsa)
- mmp2 (matrix metallopeptidase 2): implicated via orthology, IEA based on MMP2 (Hsa)
- sod2 (superoxide dismutase 2, mitochondrial): implicated via orthology, IEA based on SOD2 (Hsa)
- vegfaa (vascular endothelial growth factor Aa): implicated via orthology, IEA based on VEGFA (Hsa)
- vegfab (vascular endothelial growth factor Ab): implicated via orthology, IEA based on VEGFA (Hsa)
- xylt1 (xylosyltransferase I): implicated via orthology, IEA based on XYLT1 (Hsa)
- xylt2 (xylosyltransferase II): implicated via orthology, IEA based on XYLT2 (Hsa)

Disease: pseudoxanthoma elasticum
A connective tissue disease that is characterized by the accumulation of deposits of calcium and other minerals in elastic fibers, which are a component of connective tissue, this can result in changes in the skin, eyes, cardiovascular system and gastrointestinal system.
Identifier: DOID:2738
Synonyms: Groenblad-Strandberg syndrome; Gronblad Strandberg Syndrome; Incomplete Pseudoxanthoma Elasticum; PXE
Parent terms: is a autosomal recessive disease; is a vascular hemostatic disease; is a connective tissue disease; is a Skin Abnormalities; is a Genetic Skin Diseases
